Organism: Mus musculus
Source: Gene Ontology annotations
Aspect: molecular function
Evidence codes: IBA biological aspect of ancestor; IDA direct assay; IEA electronic annotation; ISO sequence orthology

Genes annotated directly (8):
- Slc1a4 (solute carrier family 1 (glutamate/neutral amino acid transporter), member 4): enables, IEA; ISO
- Slc36a1 (solute carrier family 36 (proton/amino acid symporter), member 1): enables, IDA PMID:11959859; IBA
- Slc36a2 (solute carrier family 36 (proton/amino acid symporter), member 2): enables, IDA PMID:11959859; IBA
- Slc36a3 (solute carrier family 36 (proton/amino acid symporter), member 3): enables, IBA
- Slc36a4 (solute carrier family 36 (proton/amino acid symporter), member 4): enables, IBA; ISO
- Slc6a20a (solute carrier family 6 (neurotransmitter transporter), member 20A): enables, IDA PMID:19029042; IBA; ISO
- Slc6a20b (solute carrier family 6 (neurotransmitter transporter), member 20B): enables, IBA; ISO
- Slc6a7: enables, IDA PMID:19029042; ISO; IEA

GO term: L-proline transmembrane transporter activity
Enables the transfer of L-proline from one side of a membrane to the other. L-proline is pyrrolidine-2-carboxylic acid.
Identifier: GO:0015193
Parent terms: is a neutral L-amino acid transmembrane transporter activity; is a L-amino acid transmembrane transporter activity
